Organism: Macaca mulatta
Source: Gene Ontology annotations
Aspect: biological process
Evidence codes: IEA electronic annotation

Genes annotated directly: involved in, IEA (12):
ABRAXAS2, ATP5IF1, CCND2, CSF1, CSF1R, EGR1, GPR35, NDNF, NOL3, NPPC, POPDC1, TREM2

GO term: response to ischemia
Any process that results in a change in state or activity of an organism (in terms of movement, secretion, enzyme production, gene expression, etc.) as a result of a inadequate blood supply.
Identifier: GO:0002931
Parent terms: is a response to stress
